Organism: Candida tropicalis MYA-3404
Source: Gene Ontology annotations
Aspect: molecular function
Evidence codes: IEA electronic annotation

Genes annotated directly (2):
- EST3: enables, IEA
- TERT (Tertp): enables, IEA

GO term: telomerase activity
Catalysis of the reaction: a 2'-deoxyribonucleoside 5'-triphosphate + DNA(n) = diphosphate + DNA(n+1) using an internal RNA template that encodes the telomeric repeat sequence.
Identifier: GO:0003720
Synonyms: telomerase RNA reverse transcriptase activity; telomerase, catalyst
Parent terms: is a RNA-directed DNA polymerase activity
